Organism: Homo sapiens
Source: Harmonizome dataset NURSA Protein Complexes
Set type: protein complex
Association: protein-protein complex associations by identification of protein in complex recovered using IP-MS
Measurement: protein complex by immuno-precipitation followed by mass spectrometry

Genes (204):
ARPC1B, HNRNPAB, IQGAP1, TPM3, RPS4Y1, U2AF1, TOP2A, ERCC2, HSPA2, AHNAK, HSPA1B, HSP90AA1, HSPA9, GAPDH, RPL7A, SF3B1, ALYREF, HNRNPH3, DYNC1H1, GTF2H4, HSPB1, CAPZA1, MGA, B3GLCT, PARP1,
RPS2, LAD1, EIF4A2, PCBP1, RPLP0, CDK7, SNRNP200, NOLC1, XRCC6, HNRNPA3, ACTG2, RPS27A, RAD50, DSP, GTF2I, PKM, UBTF, CCNH, CGN, CTTN, FUS, HNRNPK, DYRK1A, TUBA1C, TOP1,
TRIM28, RPS8, RBMXL1, SPTBN2, DDX3Y, ACTN4, DBN1, SLTM, MYO6, SF3B3, PSPC1, EWSR1, TAF15, HSD17B4, SART1, NONO, RABEP2, ACTR2, FASN, ANKRD62, MYO5B, YBX1, ALDOA, HSPA6, PRPF6,
DDX3X, ACTG1, TUBB6, HNRNPR, SMARCA5, CLTCL1, ZNF185, SYNCRIP, RBP7, MYO1B, RPL3, MYH10, FIP1L1, EEF1A2, TCOF1, KIF5C, HCFC1, SPTAN1, PPP1R9B, CDKN1A, MKI67, SMARCC2, EEF1A1, HNRNPA1, CDK3,
PRPF8, MYO1D, DDX17, HDAC1, C4B, PGK2, TPM4, FLNA, PCNA, TOP2B, HNRNPU, SYTL2, PRPF3, NUMA1, HSP90B1, CDK5, DCD, RRBP1, HNRNPM, HSPA8, GTF2H1, MDC1, RABGEF1, MYO18A, CDK2,
CDK6, PCMTD2, HNRNPA2B1, TUBA3E, GSN, ACTN3, DDX21, HSPA1L, DDX46, GTF2H3, TMOD3, LMNB1, SET, PBRM1, CLTC, MAGT1, NIF3L1, ATE1, PRKDC, FLNB, MYH9, MISP, NPM1, HNRNPA0, CDK4,
RIF1, TRIP12, FGFR3, CCND1, YWHAZ, HSPA5, ACTC1, TF, HNRNPUL1, DIDO1, SPTBN1, SYNPO2, PPP1R12A, CAPZB, MUTYH, INO80, TRRAP, DHX9, ACTR3, MUC16, PCMTD1, TPM1, TPM2, REL, PRRC2A,
JUP, DDX23, EFTUD2, CRBN, TUBB4B, CDKN1B, LIMA1, TUBA1B, TUBB2A, ARPC2, DDX5, MATR3, DDB1, DSG1, ACTBL2, HNRNPD, MYO1C, GTF2H2B, TUBB, PCBP2, MYH14, ACTA1, HSP90AB1, SFPQ, TBC1D5,
CUL5, ACTB, MYO5C, CCT2

Gene set: a-CCND1 (Ab3) (CCND1)
